Organism: Homo sapiens
Source: Enrichr library SubCell BarCode
Set type: proteins located in a subcellular compartment
Resource: http://www.subcellbarcode.org/

Genes (2501):
A2M, AACS, AAGAB, AAK1, AAMDC, AAMP, AARS1, AASDHPPT, ABCE1, ABCF3, ABHD14B, ABI2, ABITRAM, ABL1, ABL2, ABR, ABRACL, ABTB3, ACACA, ACAP2, ACAP3, ACAT2, ACBD6, ACBD7, ACCS,
ACO1, ACOT11, ACOT7, ACP1, ACSS2, ACTG1, ACTL6A, ACTMAP, ACTN1, ACTR10, ACTR2, ACTR3, ACTR8, ACY1, ACYP1, ACYP2, ADA, ADAT3, ADCY10, ADH5, ADI1, ADISSP, ADK, ADO, ADPRS,
ADSL, ADSS1, ADSS2, AEBP2, AFAP1L2, AFMID, AFP, AGAP2-AS1, AGFG1, AGFG2, AGL, AGTPBP1, AHCY, AHCYL1, AHCYL2, AHI1, AHSA1, AHSG, AIDA, AIG1, AIP, AJUBA, AK1, AKAP10, AKAP11,
AKAP3, AKAP9, AKR1A1, AKR1B1, AKR1B10, AKR1C3, AKR7A2, AKT1, AKT1S1, AKT2, AKTIP, ALB, ALDH1A1, ALDH1A3, ALDH3A1, ALDH7A1, ALDH9A1, ALDOA, ALDOC, ALG13, ALKBH3, ALKBH4, ALKBH6, ALKBH8, ALPK1,
ALS2, AMD1, AMDHD2, AMN1, AMPD3, ANAPC1, ANAPC10, ANAPC2, ANAPC7, ANKEF1, ANKMY2, ANKRD13A, ANKRD13C, ANKRD13D, ANKRD16, ANKRD17, ANKRD28, ANKRD44, ANKRD49, ANKRD52, ANKRD54, ANKRD9, ANKS1A, ANP32A, ANP32B,
ANXA1, ANXA10, ANXA11, ANXA3, ANXA4, ANXA5, ANXA6, ANXA7, AP1B1, AP1G1, AP1G2, AP1M1, AP1S1, AP3B1, AP3D1, AP3M1, AP3M2, AP4S1, APAF1, APBA1, APOA1, APOBEC3G, APOL3, APPBP2, APPL1,
APPL2, APRT, ARAF, ARAP1, ARAP3, ARF4, ARFGAP1, ARFGAP2, ARFGAP3, ARFGEF1, ARFGEF2, ARFIP1, ARHGAP1, ARHGAP12, ARHGAP17, ARHGAP18, ARHGAP24, ARHGAP35, ARHGAP44, ARHGAP5, ARHGDIA, ARHGDIB, ARHGEF10, ARHGEF10L, ARHGEF16,
ARHGEF18, ARHGEF2, ARHGEF38, ARHGEF7, ARIH2, ARL14, ARL16, ARL2BP, ARL3, ARL6, ARMC3, ARMC6, ARMC8, ARMC9, ARPC1A, ARPC1B, ARPC2, ARPC3, ARPC5, ARPC5L, ARPP19, AS3MT, ASAP1, ASAP2, ASB1,
ASB6, ASB8, ASB9, ASL, ASMTL, ASNS, ASNSD1, ASPSCR1, ASRGL1, ASS1, ATE1, ATG10, ATG101, ATG12, ATG16L1, ATG2A, ATG2B, ATG3, ATG4A, ATG4B, ATG4C, ATG5, ATG7, ATIC, ATOSA,
ATOX1, ATP6V1B2, ATP6V1C1, ATP6V1E1, ATP6V1E2, ATP6V1F, ATP6V1G1, ATP6V1H, ATXN10, ATXN3, ATXN7L1, ATXN7L3B, AZIN1, B3GALNT1, BABAM1, BAX, BBLN, BBS10, BBS2, BBS5, BBS7, BBS9, BCAR1, BCAR3, BCAS3,
BCAT1, BCDIN3D, BCKDHA, BCL10, BCL2L14, BCL2L15, BCO1, BDH2, BGN, BICC1, BICD2, BID, BIN1, BIRC2, BIRC3, BKGD, BLMH, BLOC1S1, BLOC1S5, BLTP3A, BLVRA, BLVRB, BOLA1, BORA, BPGM,
BPNT1, BRAF, BRK1, BROX, BSDC1, BSN, BTBD10, BTBD7, BTF3, BUB1B, BZW2, C11orf58, C11orf68, C12orf60, C14orf119, C15orf40, C17orf75, C19orf12, C1orf116, C1orf167, C1orf198, C1orf50, C21orf91, C2orf69, C2orf76,
C2orf80, C3orf38, C3orf70, C4orf33, C5orf22, C7orf25, C8orf76, CA1, CAB39, CAB39L, CACYBP, CADPS2, CALB2, CALCOCO1, CALML3, CAMK1, CAMK1D, CAMK2B, CAMK2D, CAMK2G, CAMKK1, CAMKK2, CAMKMT, CAND1, CAP1,
CAP2, CAPG, CAPN1, CAPN2, CAPN7, CAPN8, CAPNS1, CAPS, CAPZA1, CARD11, CARD14, CARD16, CARD8, CARHSP1, CARMIL1, CARS1, CASKIN2, CASP1, CASP10, CASP2, CASP3, CASP4, CASP6, CASP7, CASP8,
CASP9, CAST, CBFB, CBL, CBR1, CBR3, CBS, CC2D1A, CC2D1B, CCDC17, CCDC186, CCDC25, CCDC32, CCDC43, CCDC50, CCDC85B, CCDC85C, CCM2, CCNB1, CCND1, CCP110, CCS, CD68, CDA, CDADC1,
CDAN1, CDC123, CDC23, CDC25C, CDC26, CDC34, CDC37L1, CDC42EP3, CDC45, CDCA4, CDIN1, CDK1, CDK16, CDK4, CDK5, CDK6, CDKN1B, CDKN2A, CDKN2B, CDV3, CEP15, CEP20, CEP41, CEP44, CEP78,
CEP85, CEP97, CERCAM, CERT1, CFAP36, CFAP418, CFAP74, CFDP1, CFL1, CFL2, CFLAR, CGN, CHAC2, CHEK1, CHKA, CHKB, CHM, CHMP1A, CHMP1B, CHMP2A, CHMP2B, CHMP3, CHMP4A, CHMP4B, CHMP4C,
CHMP5, CHMP7, CHORDC1, CHUK, CIAO1, CIAO2A, CIAO2B, CIAO3, CIAPIN1, CIP2A, CISH, CKB, CLASP1, CLASP2, CLIC1, CLIC2, CLIC4, CLIC6, CLTC, CMBL, CMIP, CMPK1, CMPK2, CNDP2, CNKSR1,
CNN2, CNN3, COASY, COG2, COG4, COG5, COG8, COL1A1, COL1A2, COL3A1, COL9A2, COMMD1, COMMD10, COMMD4, COMMD5, COMMD6, COMMD7, COMMD8, COMMD9, COMT, COPA, COPB1, COPB2, COPG1, COPG2,
COPS5, COPS7B, COTL1, CPE, CPED1, CPLX1, CPNE1, CPNE2, CPNE3, CPNE7, CPNE8, CPPED1, CPTP, CRABP2, CRADD, CREBL2, CRK, CRKL, CRLF3, CRPPA, CRTC1, CRTC2, CRYBG2, CRYL1, CRYM,
CRYZ, CSAD, CSDE1, CSE1L, CSK, CSNK2A2, CSRP1, CSRP2, CSRP3, CSTA, CSTB, CTH, CTIF, CTNNBIP1, CTPS1, CTPS2, CTTN, CTTNBP2NL, CTU2, CUEDC2, CUL9, CUTA, CXorf38, CYB5R4, CYFIP2,
CYREN, CYRIB, CZIB, DAB2IP, DAP, DAPK2, DAPP1, DAZAP2, DBI, DBNDD1, DBNL, DBR1, DCAF17, DCK, DCLK1, DCPH1, DCTD, DCTN6, DCTPP1, DCUN1D1, DDAH1, DDAH2, DDC, DDHD2, DDX11,
DDX19A, DDX59, DEF6, DENND1A, DENND1B, DENND3, DENND4A, DENND4C, DENND5A, DENR, DEPDC7, DESI1, DFFA, DGCR6L, DGKA, DGKH, DGKQ, DGKZ, DHFR, DHPS, DHX58, DIAPH1, DIAPH2, DIP2A, DIS3,
DIS3L2, DLGAP5, DMKN, DMPK, DMWD, DMXL1, DMXL2, DNA2, DNAAF10, DNAAF2, DNAAF3, DNAAF5, DNAH5, DNAH8, DNAJB1, DNAJC17, DNAJC7, DNAJC9, DNAL1, DNM1, DNM1L, DNM2, DNPEP, DNPH1, DOCK1,
DOHH, DOK1, DPH1, DPH2, DPH3, DPH5, DPH6, DPH7, DPP3, DPP9, DPYD, DPYSL2, DPYSL3, DPYSL4, DRAP1, DRG2, DSTN, DSTYK, DTD1, DTD2, DTWD1, DTWD2, DTX3, DTYMK, DUS2,
DUS4L, DUSP10, DUSP16, DUSP23, DUSP3, DUSP4, DUSP6, DUSP7, DUT, DVL1, DVL2, DVL3, DYNC2H1, DYRK1A, E2F4, E4F1, ECD, ECE2, ECHDC1, ECPAS, EDEM1, EEF1AKMT1, EEF1B2, EEF2, EEF2K,
EEF2KMT, EEIG2, EFCAB7, EFHD1, EFHD2, EFL1, EHBP1, EHD1, EHD3, EHD4, EID1, EIF1AD, EIF1AX, EIF2AK1, EIF2AK4, EIF2B4, EIF2B5, EIF2S1, EIF2S3, EIF3B, EIF3G, EIF3I, EIF4A1, EIF4EBP1, EIF4EBP2,
EIF4ENIF1, EIF5A, EIF6, EIPR1, ELAC1, ELAPOR2, ELF4, ELMO2, ELMO3, ELOB, ELOF1, ELP1, ELP2, ELP3, ELP4, ELP5, ELP6, EML2, ENAH, ENC1, ENO1, ENO2, ENO3, ENOPH1, ENOSF1,
ENSA, EPG5, EPHX2, EPS15L1, EPS8, EPS8L1, EPS8L2, ERC1, ERCC6L, ERCC6L2, ERF, ERI3, ESD, ESRRB, ETF1, ETNK1, EVI5L, EVL, EXO5, EZR, FABP5, FABP6, FADD, FAF1, FAH,
FAIM, FAM107B, FAM110A, FAM114A1, FAM114A2, FAM117B, FAM135A, FAM168A, FAM174A, FAM50A, FAM53B, FAM53C, FAM91A1, FANCI, FANCL, FASN, FAXC, FBLN1, FBP1, FBP2, FBXL15, FBXL17, FBXL18, FBXL3, FBXL8,
FBXO30, FBXO32, FBXO33, FBXO4, FBXO42, FBXO44, FBXO45, FBXO6, FBXO7, FBXO9, FBXW2, FBXW5, FBXW8, FBXW9, FCHSD1, FCSK, FDPS, FDXACB1, FEM1A, FEN1, FER, FERMT1, FERMT2, FEZ2, FGA,
FGD6, FGF1, FGG, FGGY, FHIP1A, FHIP1B, FHIP2A, FHIT, FHL1, FHOD1, FIG4, FIGNL1, FKBP1A, FKBP1B, FKBPL, FLCN, FLII, FLNC, FLYWCH2, FMN1, FN3K, FN3KRP, FNBP1, FNBP1L, FNIP1,
FNTA, FOXO1, FOXO3, FPGS, FPGT, FRA10AC1, FSCN1, FSD1L, FUOM, FUT4, G6PD, GAB2, GABARAP, GABARAPL1, GABARAPL2, GALE, GALK1, GALK2, GALM, GALT, GAMT, GAN, GAPDH, GAPVD1, GAREM1,
GARRE1, GARS1, GART, GBF1, GBP1, GBP2, GC, GCA, GCFC2, GCHFR, GCLC, GCLM, GCN1, GDI1, GDI2, GDPGP1, GEM, GEMIN5, GET3, GFOD2, GFPT1, GFPT2, GFUS, GGACT, GGCT,
GGPS1, GID4, GID8, GIPC1, GIT1, GIT2, GLCCI1, GLMN, GLO1, GLOD4, GLRX, GLRX3, GLTP, GMDS, GMFB, GMFG, GMPR, GMPR2, GNB1L, GNB5, GNG4, GNL1, GNPDA1, GNPDA2, GNPNAT1,
GOLPH3, GOT1, GPATCH11, GPATCH2, GPATCH2L, GPATCH3, GPCPD1, GPD1L, GPI, GPN1, GPN2, GPN3, GPRASP2, GPSM1, GPSM2, GPX1, GPX2, GPX4, GRB10, GRB14, GRHPR, GRIP1, GRK2, GRK3, GSAP,
GSDMB, GSDMC, GSDMD, GSDME, GSK3A, GSK3B, GSKIP, GSN, GSPT2, GSR, GSS, GSTA4, GSTCD, GSTM2, GSTM3, GSTO1, GSTP1, GSTT1, GTF2A1, GTF2B, GUCY1A1, GUK1, HAGH, HAPSTR1, HARS1,
HAUS1, HAUS2, HAUS3, HAUS4, HAUS5, HAUS6, HAUS7, HAUS8, HBB, HBS1L, HDAC10, HDAC4, HDAC6, HDAC8, HDDC2, HDDC3, HDHD2, HEATR5A, HEATR6, HEBP1, HEBP2, HECTD1, HECW2, HELB, HEMK2,
HERC3, HERC4, HERC6, HEXD, HGD, HIF1AN, HIKESHI, HINFP, HINT1, HLCS, HMBS, HMCES, HMGB1, HMGB2, HMGCS1, HNF1A, HNMT, HOOK1, HOOK3, HOPX, HOXD8, HPF1, HPGD, HPRT1, HPS3,
HPS4, HPS5, HPX, HROB, HS1BP3, HSBP1, HSP90AA1, HSP90AB1, HSPA12A, HSPA2, HSPB1, HSPB8, HSPBAP1, HSPBP1, HTR3A, HTT, HYI, HYKK, IAH1, ICA1, IDE, IDH1, IDI1, IDNK, IDO1,
IFI35, IFIH1, IFIT1, IFIT2, IFIT3, IFIT5, IFRD1, IFT22, IFT27, IFT46, IFT52, IFT57, IFT74, IFT81, IFT88, IGBP1, IKBKB, IKBKE, IKBKG, IL18, IL1A, IL1B, IL1RN, IL36G, IL36RN,
IL37, ILK, ILRUN, IMPA1, IMPA2, IMPACT, IMPDH2, INAVA, INO80C, INPP1, INPP4A, INPP4B, INPP5E, INPP5F, INPPL1, INTU, IP6K2, IPO11, IPO4, IPO5, IPO7, IPO8, IPO9, IQCB1, IQGAP3,
IQSEC1, IQSEC2, IRAK1, IRAK2, IRAK4, IREB2, IRF3, IRF5, IRF7, IRGQ, IRS1, IRS2, ISG15, ISG20, ISOC1, IST1, ISYNA1, ITFG2, ITIH2, ITIH3, ITIH4, ITPA, ITPK1, ITPKB, ITPKC,
IVL, JMJD4, JMY, JOSD2, JPT1, JPT2, KATNAL1, KATNB1, KATNBL1, KATNIP, KBTBD2, KBTBD4, KBTBD8, KCNA3, KCNAB2, KCNK2, KCTD12, KCTD14, KCTD15, KCTD17, KCTD21, KCTD6, KCTD9, KHK, KHNYN,
KIAA0513, KIAA0930, KIAA1143, KIF11, KIF13A, KIF13B, KIF15, KIF1A, KIF21A, KIF3A, KIF3B, KIF3C, KIF5B, KIFAP3, KIFBP, KLC1, KLC2, KLC3, KLC4, KLHDC2, KLHDC4, KLHL11, KLHL22, KLHL25, KLHL27,
KLHL42, KLHL9, KNTC1, KPNA2, KREMEN2, KRT36, KSR1, KTI12, KYAT1, KYAT3, KYNU, L3HYPDH, LAD1, LANCL1, LANCL2, LAP3, LARP6, LASP1, LATS1, LATS2, LBH, LCMT1, LCMT2, LCP1, LDHA,
LDHB, LGALSL, LHPP, LIMD1, LIMK1, LIMK2, LIMS1, LLGL1, LMCD1, LPIN1, LPIN2, LPIN3, LPP, LRRC20, LRRC40, LRRC57, LRRC58, LRSAM1, LSM5, LSP1, LTA4H, LTF, LTO1, LTV1, LUM,
LY75, LYPLA1, LYPLA2, LYPLAL1, LYSMD1, LYSMD2, LZIC, LZTFL1, MACC1, MACIR, MAD2L1, MAEA, MAF1, MAGED1, MAGOH, MALT1, MAN2C1, MAP2K1, MAP2K2, MAP2K3, MAP2K4, MAP2K5, MAP2K6, MAP2K7, MAP3K15,
MAP3K2, MAP3K3, MAP3K4, MAP3K6, MAP3K7, MAP4K2, MAP4K5, MAPDA, MAPK1, MAPK12, MAPK13, MAPK14, MAPK15, MAPK1IP1L, MAPK3, MAPK6, MAPK7, MAPK8, MAPK9, MAPKAPK2, MAPKAPK3, MAPKAPK5, MAPRE1, MAPRE2, MARF1,
MARK1, MARK3, MASP1, MASP2, MAST4, MB, MB21D2, MBNL3, MCRIP2, MCTS1, MDH1, MDM4, ME1, MEA1, MEAK7, MED29, MEF2A, MELK, MEMO1, METTL13, METTL21A, METTL25B, METTL26, METTL2B, METTL5,
METTL6, MGLL, MGMT, MICAL1, MICALL2, MID1, MID1IP1, MIEN1, MIF, MINDY1, MINDY2, MINDY3, MIS18A, MITF, MKLN1, MKNK1, MKNK2, MLF1, MLKL, MLST8, MLX, MLXIP, MMACHC, MMADHC, MMS19,
MOB2, MOB3A, MOB3B, MOB3C, MOB4, MOCOS, MOCS2, MOCS3, MON1A, MON1B, MPI, MRFAP1L1, MRI1, MRTFA, MSN, MSRA, MST1, MSTO1, MSX2, MTAP, MTHFD1, MTHFR, MTM1, MTMR1, MTMR12,
MTMR14, MTMR2, MTMR8, MTMR9, MTOR, MTPN, MTR, MTRR, MTURN, MVB12A, MVD, MVK, MX1, MXI1, MYD88, MYF6, MYG1, MYH10, MYH14, MYL6, MYL9, MYO15B, MYO1E, MYO3B, MYO6,
MYO9A, MYO9B, MZT2A, N4BP1, NAA11, NAA40, NADK, NADSYN1, NAGK, NANP, NANS, NAP1L1, NAP1L4, NAP1L5, NAPG, NARF, NARS1, NAT1, NAT9, NAV1, NAV3, NAXE, NBEAL2, NCAM1, NCAPD2,
NCAPG, NCAPH, NCDN, NCK1, NCKIPSD, NCOA7, NDC80, NDOR1, NDRG1, NDRG2, NDRG3, NDRG4, NEB, NECAP1, NECAP2, NEDD4, NEDD4L, NEDD9, NEK1, NEK11, NEK3, NEK4, NEK6, NEK7, NEK9,
NFATC2, NFATC3, NFATC4, NFKB1, NFKB2, NFKBIB, NFKBIE, NGEF, NHEJ1, NHERF1, NHLRC2, NIBAN1, NIBAN2, NIF3L1, NIT1, NIT2, NKIRAS1, NLK, NLN, NMD3, NME1, NME1-NME2, NME5, NME7, NMI,
NMRAL1, NMRK1, NNMT, NOAZFP, NOB1, NOL3, NPEPPS, NPLOC4, NQO1, NQO2, NR3C1, NRBP1, NRBP2, NRDC, NSFL1C, NSMAF, NSUN6, NT5C, NT5C2, NT5C3A, NT5C3B, NT5DC1, NTAN1, NTAQ1, NTMT1,
NTPCR, NTRK3, NUBP1, NUBP2, NUCKS1, NUDC, NUDCD1, NUDCD2, NUDCD3, NUDT1, NUDT14, NUDT15, NUDT16, NUDT18, NUDT2, NUDT3, NUDT4, NUDT5, NUDT9, NUF2, NUP37, NUTF2, NXN, OARD1, OAS1,
OAS3, OBSL1, ODAD4, ODC1, OGFOD2, OLA1, ORC6, OSBP, OSBPL1A, OSBPL2, OSBPL3, OSBPL7, OSCP1, OSTF1, OTUB1, OTUB2, OTULIN, OVCA2, OXR1, OXSR1, PAAF1, PACS1, PACS2, PACSIN2, PADI2,
PAFAH1B1, PAFAH1B2, PAFAH1B3, PAICS, PAIP1, PAIP2, PAIP2B, PAK1, PAK2, PALLD, PAN2, PANK1, PANK2, PANK3, PANK4, PAPOLA, PARK7, PARP10, PARP9, PARVA, PASK, PAXX, PBDC1, PBK, PBLD,
PCBD1, PCBP1, PCDHAC1, PCID2, PCMT1, PCNP, PCTP, PCYT1A, PCYT2, PDCD10, PDCD2L, PDCD5, PDCD6, PDCD6IP, PDCL3, PDE2A, PDE4A, PDE4D, PDE5A, PDE6D, PDE7A, PDE8A, PDLIM1, PDLIM4, PDLIM5,
PDPK1, PDRG1, PDXK, PDXP, PEA15, PEBP1, PEF1, PEG10, PELI1, PELO, PEPD, PER1, PEX5, PFAS, PFDN1, PFDN5, PFKFB2, PFKL, PFKM, PFKP, PFN1, PFN2, PGAM1, PGBD5, PGD,
PGGHG, PGGT1B, PGK1, PGK2, PGLS, PGM1, PGM2, PGM2L1, PGM3, PGP, PGPEP1, PHAF1, PHETA2, PHGDH, PHLPP2, PHPT1, PHTF1, PHYHIP, PHYKPL, PI4KB, PICALM, PICK1, PIGX, PIH1D1, PIK3AP1,
PIK3C2B, PIK3CA, PIK3CB, PIK3R1, PIK3R3, PIK3R4, PIKFYVE, PIN1, PIN4, PIP4K2A, PIP4K2B, PIP4K2C, PIR, PITHD1, PITPNA, PITPNB, PITPNC1, PJA2, PKD2L1, PKIB, PKIG, PKLR, PKM, PKN1, PLA2G4A,
PLAAT3, PLCB2, PLCG1, PLCL2, PLEKHA1, PLEKHA2, PLEKHA7, PLEKHF1, PLEKHF2, PLEKHG2, PLEKHG5, PLEKHM2, PLEKHS1, PLIN2, PLIN3, PLPBP, PLS1, PLS3, PM20D2, PMM1, PMM2, PMVK, PNMA2, PNP, PNPO,
POC1A, PODNL1, POLE3, POLE4, POLL, POLR2H, POMP, POTEI, POTEJ, PPA1, PPAT, PPCDC, PPCS, PPIA, PPID, PPIH, PPIL3, PPIP5K1, PPIP5K2, PPM1A, PPM1B, PPM1F, PPM1H, PPME1, PPP1R11,
PPP1R13B, PPP1R14A, PPP1R14B, PPP1R14D, PPP1R15A, PPP1R2, PPP1R3F, PPP1R7, PPP2R1A, PPP2R1B, PPP2R2A, PPP2R2D, PPP2R3A, PPP2R3B, PPP2R5A, PPP2R5B, PPP2R5D, PPP2R5E, PPP3CA, PPP3CB, PPP4R1, PPP5C, PPP6C, PPP6R1, PPP6R2,
PPP6R3, PRDX1, PRDX2, PRDX5, PRDX6, PREP, PREPL, PRG4, PRKAA1, PRKAA2, PRKAB1, PRKAB2, PRKAG1, PRKAG2, PRKCA, PRKCD, PRKCE, PRKCZ, PRKD3, PRKX, PRMT3, PRMT5, PRMT7, PROSER2, PRPS1,
PRPS2, PRPSAP1, PRPSAP2, PRR5, PRR7, PRTFDC1, PRUNE1, PRXL2B, PSAT1, PSD3, PSMA4, PSMB3, PSMD10, PSMD5, PSMD9, PSME1, PSME2, PSME4, PSMF1, PSMG1, PSMG2, PSMG3, PSMG4, PSPH, PSTK,
PTEN, PTER, PTGR1, PTGR2, PTK2, PTK2B, PTK6, PTMA, PTMS, PTPA, PTPDC1, PTPN11, PTPN12, PTPN23, PTPN4, PTPN6, PTRHD1, PTS, PUDP, PUS7, PXK, PXN, PYCR3, PYGB, PYGL,
PYROXD1, QDPR, QNG1, QTMAN, QTRT1, QTRT2, R3HCC1L, R3HDM2, R3HDM4, RAB26, RAB28, RAB39B, RAB3GAP1, RAB3GAP2, RAB3IL1, RAB3IP, RABEP2, RABEPK, RABGAP1L, RABGGTA, RABGGTB, RABIF, RABL6, RAD23A, RAD52,
RADIL, RADX, RAF1, RALGPS2, RAN, RANBP1, RANBP10, RANBP17, RANBP9, RANGRF, RAP1GAP, RAP1GAP2, RAP1GDS1, RAPGEF1, RAPGEF2, RAPGEF4, RAPH1, RASA1, RASAL1, RASGRF2, RASGRP3, RASSF2, RASSF6, RBBP9, RBCK1,
RBKS, RBP1, RBP4, RBPMS, RCAN1, RCAN3, RCCD1, RCHY1, RDX, RECQL, REL, RELB, RELCH, RENBP, RERG, REV3L, REX1BD, RFK, RGCC, RGL1, RGL2, RGL3, RGS10, RGS14, RGS19,
RHEB, RHOBTB1, RHPN2, RIC8A, RIC8B, RIGI, RILPL1, RIMKLB, RIMOC1, RIMS3, RIN1, RIN2, RIN3, RIOK3, RIPK1, RIPK2, RIPK4, RIPOR1, RLIG1, RMC1, RMND5A, RNASEH2A, RNF114, RNF123, RNF126,
RNF135, RNF14, RNF141, RNF146, RNF25, RNF31, RNF34, RNF4, RNF7, RNH1, RNLS, RNPEP, RNPEPL1, ROCK1, ROCK2, RPAP1, RPE, RPGR, RPIA, RPS6KA1, RPS6KA3, RPS6KA5, RPS6KA6, RPS6KB1, RPS6KB2,
RPTOR, RPUSD1, RRAD, RRAGD, RRM1, RRM2, RRM2B, RSU1, RTCA, RTF2, RTKN, RTL1, RUFY3, RUVBL1, RWDD1, RWDD2A, RWDD2B, RWDD3, RWDD4, RYR3, S100A1, S100A11, S100A13, S100A16, S100A2,
S100A3, S100A4, S100A6, S100A9, S100P, SAC3D1, SAG, SAMD12, SAR1A, SAR1B, SARS1, SASH1, SASS6, SAT2, SCIN, SCLY, SCML1, SCRN1, SCRN2, SCRN3, SCYL1, SCYL2, SDCBP, SDSL, SEC14L1,
SEC14L2, SEC23B, SEC24A, SEC24B, SEC24D, SEC31A, SELENBP1, SELENOW, SEPHS1, SEPHS2, SEPSECS, SEPTIN10, SEPTIN11, SEPTIN3, SEPTIN7, SEPTIN9, SERGEF, SERPINB1, SERPINB13, SERPINB3, SERPINB4, SERPINB5, SERPINB6, SERPINB8, SERPIND1,
SERPINF1, SETD7, SFN, SFR1, SGTB, SH2B2, SH2D3A, SH2D4A, SH3BGRL, SH3BGRL2, SH3BGRL3, SH3BP1, SH3BP2, SH3BP5, SH3BP5L, SH3D19, SH3GL1, SH3GLB2, SH3KBP1, SH3PXD2B, SH3RF1, SH3RF3, SHARPIN, SHC3, SHMT1,
SHQ1, SHROOM1, SHTN1, SIAH1, SIK1, SIK3, SIKE1, SIRAL1, SIRAL2, SIRT2, SIRT6, SKA1, SKA2, SKA3, SKAP2, SKP1, SLAIN2, SLBP, SLC24A4, SLC25A28, SLC52A3, SLC7A6OS, SLFN13, SLK, SMAD4,
SMAP1, SMAP2, SMC4, SMCR8, SMG1, SMG8, SMG9, SMOX, SMS, SMUG1, SMYD2, SMYD3, SMYD4, SMYD5, SNAPC5, SNAPIN, SNCG, SNF8, SNRK, SNTA1, SNUPN, SNX1, SNX12, SNX15, SNX16,
SNX17, SNX21, SNX24, SNX30, SNX4, SNX5, SNX6, SOCS2, SOCS4, SOD1, SORBS3, SORD, SOS1, SOWAHC, SPAG7, SPAG9, SPART, SPAST, SPATA2, SPATA33, SPC24, SPC25, SPHKAP, SPIRE2, SPRR2A,
SPRR3, SRA1, SRGAP3, SRI, SRM, SRP9, SRR, SRXN1, SSH1, SSH2, SSH3, SSNA1, STAMBP, STARD10, STARD13, STARD4, STARD5, STAT1, STAT2, STAT3, STAT5B, STAT6, STEEP1, STIL, STK10,
STK11, STK17A, STK17B, STK24, STK25, STK32C, STK38, STK38L, STK39, STK4, STMN1, STMN2, STRADA, STRAP, STRIP2, STX1A, STXBP1, STXBP4, STYX, SUFU, SUGT1, SULT1C2, SULT1E1, SULT2B1, SURF2,
SVBP, SWAP70, SYAP1, SYK, SYNJ2, SYT16, SZRD1, SZT2, TAB1, TAB2, TACC3, TAF9, TAGLN, TAGLN2, TALDO1, TANGO2, TANK, TARS1, TATDN1, TATDN3, TAX1BP1, TAX1BP3, TBC1D1, TBC1D13, TBC1D14,
TBC1D15, TBC1D16, TBC1D17, TBC1D2, TBC1D22A, TBC1D25, TBC1D2B, TBC1D4, TBC1D7, TBC1D8, TBC1D8B, TBC1D9B, TBCA, TBCB, TBCC, TBCCD1, TBCD, TBCE, TBCEL, TBK1, TBKBP1, TCAF1, TCEAL3, TCEAL4, TCEAL8,
TCEAL9, TCF4, TCP10L, TCP11L1, TCP11L2, TDP1, TDP2, TDRD7, TDRP, TECPR1, TECPR2, TEDC1, TENT5A, TEPSIN, TES, TESK1, TESK2, TESMIN, TEX30, TF, TFE3, TFEB, TFG, TFR2, TGDS,
TGM2, THADA, THEMIS2, THNSL2, THOC3, THOP1, THTPA, THUMPD3, TICAM1, TIFA, TIGAR, TIGD7, TINAGL1, TIPARP, TIPRL, TK1, TKFC, TKT, TKTL2, TLN1, TLN2, TLNRD1, TMCO4, TMEM102, TMEM258,
TMEM263, TMEM62, TMOD1, TMOD3, TMSB10, TMSB4X, TNFAIP3, TNFAIP8, TNFRSF11B, TNIP2, TNIP3, TNK1, TNKS, TNKS2, TNS3, TNS4, TOLLIP, TOM1L1, TOMM34, TOX, TP53BP2, TP53I3, TPI1, TPK1, TPM2,
TPMT, TPPP, TPPP3, TPT1, TRADD, TRAF1, TRAF2, TRAF3, TRAF3IP2, TRAF5, TRAF6, TRAPPC3, TRAPPC4, TRAPPC6B, TRAPPC8, TRDMT1, TRIM21, TRIM3, TRIM32, TRIM36, TRIM44, TRIM47, TRIM5, TRIM55, TRIM65,
TRIM7, TRIM9, TRIO, TRIP10, TRIP13, TRIP4, TRIP6, TRMO, TRMT11, TRMT112, TRMT44, TRMT5, TRNT1, TRO, TRPC4AP, TSC22D1, TSC22D2, TSC22D3, TSC22D4, TSG101, TSLIG1, TSSC4, TSTD1, TSTD2, TTC1,
TTC12, TTC27, TTC38, TTC39A, TTC39B, TTC39C, TTC4, TTC5, TTC9, TTC9C, TTF2, TTK, TTL, TTPAL, TUBA1C, TUBA4A, TUBAL3, TUBB, TUBB1, TUBB2A, TUBB4A, TUBB4B, TUBB6, TUBB8, TUBD1,
TUFT1, TUSC2, TWF1, TWF2, TXLNA, TXLNG, TXN, TXNDC17, TXNDC9, TXNL1, TXNL4B, TXNRD1, TXNRD3, TYMP, TYMS, TYW5, UAP1, UAP1L1, UBA5, UBA6, UBA7, UBAC1, UBAP2, UBE2B, UBE2C,
UBE2D1, UBE2D3, UBE2D4, UBE2E1, UBE2E2, UBE2F, UBE2G1, UBE2H, UBE2I, UBE2K, UBE2L3, UBE2L6, UBE2M, UBE2N, UBE2O, UBE2Q1, UBE2Q2, UBE2R2, UBE2S, UBE2T, UBE2V2, UBE2W, UBE2Z, UBE3B, UBE3D,
UBE4B, UBFD1, UBL5, UBL7, UBLCP1, UBOX5, UBQLN4, UBR1, UBR2, UBXN1, UBXN2A, UBXN6, UCHL3, UCK2, UCKL1, UEVLD, UFM1, UFSP1, UGP2, ULK3, UMAD1, UMPS, UNC119B, UNC13B, UNC45A,
UNG, UPRT, URGCP, URI1, URM1, UROD, UROS, USP16, USP24, USP25, USP27X, USP38, USP4, USP47, USP8, USP9X, UTP14C, VAC14, VASP, VAT1, VAV2, VCL, VCPKMT, VIPAS39, VNN2,
VPS13C, VPS25, VPS28, VPS29, VPS33B, VPS36, VPS37A, VPS37B, VPS37C, VPS4A, VPS4B, VPS50, VPS51, VPS9D1, VTA1, WARS1, WASF2, WASL, WBP2, WDCP, WDFY2, WDFY3, WDR1, WDR17, WDR26,
WDR44, WDR45, WDR47, WDR54, WDR59, WDR62, WDR7, WDR70, WDR73, WDR81, WDSUB1, WHAMM, WIPF2, WIPI1, WIPI2, WNK1, WRAP53, WWC1, WWC2, WWC3, XDH, XIAP, XK, XPA, XPNPEP1,
XPO6, XPO7, XYLB, YAE1, YARS1, YKT6, YOD1, YPEL5, YRDC, YTHDF3, YWHAE, YWHAG, YWHAH, YWHAQ, YWHAZ, ZBED1, ZBED8, ZBED8L, ZBP1, ZC2HC1A, ZC3H12A, ZC3H12C, ZC3HAV1L, ZC4H2, ZER1,
ZFAND1, ZFAND2A, ZFAND5, ZFP36L2, ZFYVE19, ZFYVE28, ZG16B, ZNF184, ZNF428, ZNF446, ZNF615, ZNF665, ZNF783, ZNF852, ZNFX1, ZNG1B, ZNRF2, ZPR1, ZSCAN16, ZSWIM3, ZSWIM8, ZWILCH, ZWINT, ZYG11A, ZYG11B,
ZYX

Gene list: HCC827 Cytosol Unclassified 30609389
